# PMC7304214-40170 2020 217 MOESM6 ESM.xlsx-Lipid Signaling 13 E UP-Li Et Al 2018 GSE88752 Linking Prostate Cancer Cell AR Heterogeneity To Distinct Castration And Enzalutamide Responses

Organism: Homo sapiens
Source: Enrichr library Rummagene signatures
Set type: gene sets mined from supplementary tables of open-access papers
Resource: https://rummagene.com/

Labelled up (51):
- ACER1 (alkaline ceramidase 1)
- ADCY5 (adenylate cyclase 5)
- ADCY7 (adenylate cyclase 7)
- AKR1C1 (aldo-keto reductase family 1 member C1)
- AKR1C2 (aldo-keto reductase family 1 member C2)
- AKR1C3 (aldo-keto reductase family 1 member C3)
- AKR1C4 (aldo-keto reductase family 1 member C4)
- ALOX12B (arachidonate 12-lipoxygenase, 12R type)
- ALOX15B (arachidonate 15-lipoxygenase type B)
- ALOX5 (arachidonate 5-lipoxygenase)
- ARHGEF15 (Rho guanine nucleotide exchange factor 15)
- ARHGEF3 (Rho guanine nucleotide exchange factor 3)
- ARHGEF4 (Rho guanine nucleotide exchange factor 4)
- ARHGEF6 (Rac/Cdc42 guanine nucleotide exchange factor 6)
- CD247 (CD247 molecule)
- FCGR2A (Fc gamma receptor IIa)
- FGFR2 (fibroblast growth factor receptor 2)
- GAB1 (GRB2 associated binding protein 1)
- GNAI2 (G protein subunit alpha i2)
- GNG2 (G protein subunit gamma 2)
- GPLD1 (glycosylphosphatidylinositol specific phospholipase D1)
- GRAP2 (GRB2 related adaptor protein 2)
- HDAC4 (histone deacetylase 4)
- ITGA3 (integrin subunit alpha 3)
- ITPR2 (inositol 1,4,5-trisphosphate receptor type 2)
- LCK (LCK proto-oncogene, Src family tyrosine kinase)
- LIPG (lipase G, endothelial type)
- MRAS (muscle RAS oncogene homolog)
- MYL3 (myosin light chain 3)
- MYL9 (myosin light chain 9)
- NAPEPLD (N-acyl phosphatidylethanolamine phospholipase D)
- NFATC4 (nuclear factor of activated T cells 4)
- PDGFRB (platelet derived growth factor receptor beta)
- PIK3CG (phosphatidylinositol-4,5-bisphosphate 3-kinase catalytic subunit gamma)
- PLA1A (phospholipase A1 member A)
- PLA2G10 (phospholipase A2 group X)
- PLA2G7 (phospholipase A2 group VII)
- PLA2R1 (phospholipase A2 receptor 1)
- PLBD1 (phospholipase B domain containing 1)
- PLCD4 (phospholipase C delta 4)
- PLCH1 (phospholipase C eta 1)
- PLCL2 (phospholipase C like 2)
- PNPLA3 (patatin like domain 3, 1-acylglycerol-3-phosphate O-acyltransferase)
- PPP3R2 (protein phosphatase 3 regulatory subunit B, beta)
- PTGES (prostaglandin E synthase)
- PTGIS (prostaglandin I2 synthase)
- PTGS1 (prostaglandin-endoperoxide synthase 1)
- RND2 (Rho family GTPase 2)
- SGPP2 (sphingosine-1-phosphate phosphatase 2)
- SYK (spleen associated tyrosine kinase)
- TGM2 (transglutaminase 2)

Study: PMC7304214, GSE88752
